Organism: Rattus norvegicus
Source: Gene Ontology annotations
Aspect: molecular function
Evidence codes: IBA biological aspect of ancestor; IDA direct assay; IEA electronic annotation; ISO sequence orthology

Genes annotated directly (5):
- Bmp8a (bone morphogenetic protein 8a): enables, IEA; ISO
- Bmp8b (bone morphogenetic protein 8b): enables, IEA
- Oxct1 (3-oxoacid CoA transferase 1): enables, IDA PMID:6950030; IEA; IBA; ISO
- Oxct2a (3-oxoacid CoA transferase 2A): enables, IEA; ISO
- Oxct2b (3-oxoacid CoA transferase 2B): enables, IEA; IBA

GO term: succinyl-CoA:3-oxo-acid CoA-transferase activity
Catalysis of the reaction: succinyl-CoA + a 3-oxo acid = succinate + a 3-oxo-acyl-CoA.
Identifier: GO:0008260
Synonyms: 3-oxoacid CoA-transferase activity; Succinyl-CoA:3-ketoacid-CoA transferase
Parent terms: is a CoA-transferase activity
